PCDHB15
Homo sapiens, Harmonizome dataset Pathway Commons Protein-Protein Interactions

protocadherin beta 15. This gene is a member of the protocadherin beta gene cluster, one of three related gene clusters tandemly linked on chromosome five. The gene clusters demonstrate an unusual genomic organization similar to that of B-cell and T-cell receptor gene clusters. The beta cluster contains 16 genes and 3 pseudogenes, each encoding 6 extracellular cadherin domains and a cytoplasmic tail that deviates from others in the cadherin superfamily. The extracellular domains interact in a homophilic manner to specify differential cell-cell connections. Unlike the alpha and gamma clusters, the transcripts from these genes are made up of only one large exon, not sharing common 3' exons as expected. These neural cadherin-like cell adhesion proteins are integral plasma membrane proteins. Their specific functions are unknown but they most likely play a critical role in the establishment and function of specific cell-cell neural connections. [provided by RefSeq, Jul 2008] (NCBI Entrez Gene Database, 56121)

Link: http://www.ncbi.nlm.nih.gov/gene/56121
Set type: interacting protein
Association: protein-protein associations from low-throughput or high-throughput protein-protein interaction data
Measurement: association by data aggregation

Genes (14):
- CSNK2A1 (casein kinase 2 alpha 1)
- CSNK2A2 (casein kinase 2 alpha 2)
- CSNK2B (casein kinase 2 beta)
- CTNND1 (catenin delta 1)
- CTNND2 (catenin delta 2)
- EGFR (epidermal growth factor receptor)
- ERBB2 (erb-b2 receptor tyrosine kinase 2)
- ERBB3 (erb-b2 receptor tyrosine kinase 3)
- ERBB4 (erb-b2 receptor tyrosine kinase 4)
- FER (FER tyrosine kinase)
- FYN (FYN proto-oncogene, Src family tyrosine kinase)
- PTPN1 (protein tyrosine phosphatase non-receptor type 1)
- SRC (SRC proto-oncogene, non-receptor tyrosine kinase)
- UBC (ubiquitin C)
